AMP binding
Saccharomyces cerevisiae S288C, Gene Ontology annotations

Binding to AMP, adenosine monophosphate.

Identifier: GO:0016208
Parent terms: is a adenyl ribonucleotide binding; is a anion binding; is a cation binding
Aspect: molecular function
Evidence codes: IBA biological aspect of ancestor; IDA direct assay; IEA electronic annotation

Genes annotated directly (6):
- ACS1 (acetate--CoA ligase 1): enables, IEA
- ACS2 (acetate--CoA ligase ACS2): enables, IEA
- ADK1 (adenylate kinase ADK1): enables, IDA PMID:7635152; IDA PMID:7670369
- APT1 (adenine phosphoribosyltransferase APT1): enables, IBA
- APT2 (adenine phosphoribosyltransferase APT2): enables, IBA
- SNF4 (AMP-activated serine/threonine-protein kinase regulatory subunit SNF4): enables, IBA
